Organism: Homo sapiens
Source: Harmonizome dataset GO Molecular Function Annotations 2025
Set type: molecular function
Association: gene-molecular function associations from curated gene annotations
Measurement: association by literature curation

Genes (8):
POGLUT3, GBA1, ALG6, ALG10B, POGLUT1, ALG8, GBA2, POGLUT2

Gene set: glucosyltransferase activity
Catalysis of the transfer of a glucosyl group to an acceptor molecule, typically another carbohydrate or a lipid. (Gene Ontology, GO_0046527)
Link: http://amigo.geneontology.org/amigo/term/GO:0046527
